Relations of Homo sapiens CEP57L1 in curated interaction databases, through Pathway Commons

CEP57L1 interacts with ABL1 (IntAct) [PMID 27229929]; AKT1 (BioGRID) [PMID 27229929]; ALOX5 (IntAct/BioGRID) [PMID 25416956, 25910212]; AP1M1 (IntAct/BioGRID) [PMID 25416956]; APEX1 (BioGRID) [PMID 28986522]; ARNT2 (BioGRID) [PMID 24722188]; BRCA1 (BioGRID) [PMID 25184681]; BYSL (IntAct/BioGRID) [PMID 25416956]; CALCOCO2 (IntAct/BioGRID) [PMID 25416956]; CARD9 (IntAct/BioGRID) [PMID 25416956]; CBY2 (IntAct/BioGRID) [PMID 25416956]; CCDC102B (IntAct/BioGRID) [PMID 25416956]; CCDC136 (IntAct/BioGRID) [PMID 25416956, 32296183]; CCDC57 (IntAct/BioGRID) [PMID 25416956]; CDR2 (IntAct/BioGRID) [PMID 25416956]; CEP44 (IntAct/BioGRID) [PMID 25416956]; CEP55 (IntAct/BioGRID) [PMID 21516116, 25416956]; CEP63 (IntAct/BioGRID) [PMID 25416956]; CEP70 (IntAct/BioGRID) [PMID 25416956]; CFAP206 (IntAct/BioGRID) [PMID 25416956]; DDX39A (BioGRID) [PMID 32393512]; DISC1 (IntAct/BioGRID) [PMID 17043677, 31413325]; DVL3 (IntAct/BioGRID) [PMID 32296183]; DYDC1 (IntAct/BioGRID) [PMID 25416956]; ELAVL1 (BioGRID) [PMID 19322201].
CEP57L1 interacts with ELOA (IntAct/BioGRID) [PMID 25416956]; EPHA1 (IntAct/BioGRID) [PMID 35384245]; EXOC8 (IntAct/BioGRID) [PMID 25416956]; FAM161A (IntAct/BioGRID) [PMID 25416956]; FAM9B (IntAct/BioGRID) [PMID 25416956]; GADD45G (IntAct/BioGRID) [PMID 25416956]; GOLGA1 (IntAct/BioGRID) [PMID 25416956]; GOLGA2 (IntAct/BioGRID) [PMID 25416956, 32296183]; GRIPAP1 (IntAct/BioGRID) [PMID 32296183]; HAUS1 (IntAct/BioGRID) [PMID 25416956]; HDDC3 (IntAct/BioGRID) [PMID 25416956]; HGS (IntAct/BioGRID) [PMID 25416956]; IDH1 (IntAct) [PMID 21516116]; IKZF1 (IntAct/BioGRID) [PMID 25416956]; KATNAL1 (IntAct/BioGRID) [PMID 25416956, 32296183]; KIFC3 (IntAct/BioGRID) [PMID 25416956]; KLC3 (IntAct/BioGRID) [PMID 21516116, 25416956]; KLC4 (IntAct/BioGRID) [PMID 25416956]; KRT13 (IntAct/BioGRID) [PMID 25416956]; KRT19 (IntAct/BioGRID) [PMID 25416956]; KRT31 (IntAct/BioGRID) [PMID 25416956]; KRT38 (IntAct/BioGRID) [PMID 25416956]; KRT40 (IntAct/BioGRID) [PMID 25416956]; LCOR (IntAct) [PMID 35914814]; LENG1 (IntAct/BioGRID) [PMID 25416956].
CEP57L1 interacts with LMO1 (IntAct/BioGRID) [PMID 32296183]; LMO3 (IntAct/BioGRID) [PMID 25416956]; LZTS2 (IntAct/BioGRID) [PMID 25416956]; MAGEA1 (IntAct/BioGRID) [PMID 25416956]; MAGEA2 (BioGRID) [PMID 25416956]; MAGEA2B (BioGRID) [PMID 25416956]; MCC (IntAct/BioGRID) [PMID 32296183]; MDFI (IntAct/BioGRID) [PMID 25416956, 32296183]; MEOX2 (IntAct/BioGRID) [PMID 25416956]; MFAP1 (IntAct/BioGRID) [PMID 25416956]; MID2 (IntAct/BioGRID) [PMID 21516116, 25416956]; MORF4L1 (IntAct/BioGRID) [PMID 25416956]; MTUS2 (IntAct/BioGRID) [PMID 25416956]; MYO15B (IntAct/BioGRID) [PMID 25416956]; NEFL (BioGRID) [PMID 26871637]; NOTCH1 (IntAct/BioGRID) [PMID 27229929]; NUP62 (IntAct/BioGRID) [PMID 25416956]; PATJ (BioGRID) [PMID 32296183]; PCM1 (IntAct/BioGRID) [PMID 26638075, 34079125]; PICK1 (IntAct/BioGRID) [PMID 32296183]; PKN1 (IntAct/BioGRID) [PMID 25416956]; PNMA5 (IntAct/BioGRID) [PMID 25416956]; PPL (IntAct/BioGRID) [PMID 25416956]; PRDM6 (IntAct/BioGRID) [PMID 32296183]; RAD51D (IntAct/BioGRID) [PMID 25416956, 25910212].
CEP57L1 interacts with RET (BioGRID) [PMID 26638075, 34079125]; RINT1 (IntAct/BioGRID) [PMID 25416956]; ROPN1 (IntAct/BioGRID) [PMID 25416956]; S100A2 (BioGRID) [PMID 33961781]; SNAP47 (IntAct/BioGRID) [PMID 25416956]; SNAPC3 (IntAct/BioGRID) [PMID 25416956]; TAB3 (IntAct/BioGRID) [PMID 25416956]; TFIP11 (IntAct/BioGRID) [PMID 25416956]; TRAF2 (IntAct/BioGRID) [PMID 25416956]; TRAPPC2L (IntAct/BioGRID) [PMID 25416956]; TRIM54 (IntAct/BioGRID) [PMID 25416956]; TRIP6 (IntAct/BioGRID) [PMID 25416956]; TSGA10 (IntAct/BioGRID) [PMID 25416956]; TXLNA (IntAct/BioGRID) [PMID 25416956, 32296183]; TXLNB (IntAct/BioGRID) [PMID 25416956, 32296183]; VPS28 (IntAct/BioGRID) [PMID 21516116]; YES1 (IntAct/BioGRID) [PMID 32296183]; ZGPAT (BioGRID) [PMID 21516116]; ZNF572 (IntAct/BioGRID) [PMID 32296183]; ZNF655 (IntAct/BioGRID) [PMID 32296183].